Organism: Homo sapiens
Source: ChEA3, GTEx co-expression library
Content: the 300 genes whose expression follows the factor's most closely across GTEx samples

Co-expressed genes (300):
SLC30A6 ZNF813 ZNF845 AP3M1 ALG10B QTRT2 EIF2S3 EIF3M ZNF264 HEATR1 SPTY2D1 ALG11 ALG10 RSL1D1 ZNF805 NOB1 ZNF852 UTP23 ETAA1 NOL8 ZNF234 ZNF468 ZNF557 TRIM56 GTF3C3
REST XRN2 RAD50 TAF2 BCDIN3D ZNF225 TMX1 MRE11 SCAF11 NOM1 IREB2 ZNF619 TGS1 CYP20A1 SEC23IP ZNF701 DBR1 ZNF616 WDR36 ZNF485 MAP1LC3A ZNF850 CCNG1 CDK4 SHQ1
ZNF28 SRSF10 KTI12 MTERF1 TRIP11 NOL11 UTP20 YME1L1 ZNF597 VPS26C PRPF40A THG1L ZCCHC7 CYB5R5 NUP160 UTP14A FAM120A NPM1 TTC27 PDCD2 RFT1 DPH5 G3BP1 EIF3D MIS18BP1
AQR GDI2 ZNF66 VIRMA ZNF45 LSM8 ZNF322 EIF3E ZNF699 NUP37 MGAT2 EIF3A EIF4B RIOK2 NANP TAF1A PMM2 FBXO22 ZNF669 FPGT NOP14 SLC30A5 NOC3L PSMD5 METTL18
VRK2 ZSCAN20 GTF2H2C RBM12 RIC1 NONO MTDH GART TMA16 WASHC4 CSTF1 MED1 PGBD4 FASTKD3 CWC22 SRP72 PDS5A COPB1 ZNF670-ZNF695 HNRNPF USP8 PGGT1B CTR9 ZNF224 THOC2
SAAL1 WARS2 GTF2E2 CHAMP1 ZNF888 GTF2E1 FSAF1 WDR75 HELQ MTX3 DDX18 ZNF84 TRPM7 ZC3HAV1L RARS2 RFC1 WRN PYROXD1 TNPO3 SLC10A7 SLX4IP ZNF180 EIF2A TTF2 CCNJ
SMCR8 MYNN EIF2D SEC24A WDR3 DARS2 WDR5B EXOSC3 BTN2A3P QNG1 HPS3 ZNF26 BFAR ANAPC1 FCF1 TMPO JAGN1 ABCE1 POLR1B HAUS1 RSPRY1 LLPH ALG2 NCOA3 RPLP0
NOL10 PHB2 BIRC6 ATP6V0E2 BLOC1S4 CEBPZ WDR89 CCDC71 NIFK UMPS PUM3 M6PR WDR43 POLR2B REEP2 GNL3L APEX1 SNRPE MSH6 ZCCHC4 TRMT10A ZNF124 RPS2 SERPINE3 NIPA2
WDR4 ZBTB6 TIRAP BLOC1S5 GNAO1 DHX37 DENND4A PARS2 TCEA2 SCYL3 HMGXB4 UBE2D3 EIF3I SERBP1 NIPBL NSMAF RHBDD1 SMC5 SMG8 KRR1 ZNF665 ZNF816 TRIM4 YTHDF3 ZKSCAN3
RACK1 TRIM5 YARS2 PVT1 POLH NME6 CCNT1 DCAF13 N4BP2 PIGF LRRC4B CAMTA1 MAP6 XRCC5 RBM7 WAPL TIGD6 RPS15A UTP15 ADGRB3 NOA1 ZNF480 TMEM209 MOB1A BORA
GATC DIS3 CCDC92 STMN3 ASCC3 GTPBP4 IMPDH2 FANCF BEX4 TTBK1 ZCCHC9 PHF6 MIR17HG GDI1 NDC1 AMMECR1L NIP7 SSRP1 PPP2R2B NFKB1 CCT4 SYNCRIP TEFM ACTL6A SLFN12
CCT8 MTAP TBCCD1 FAM111A-DT ZNF383 ZNF155 SND1 CEP135 UTP3 MPP2 OCLM CCDC122 SUZ12 RPL23 STAG1 PRKDC RPL5 TM9SF1 RPL7A LTN1 STT3A PBRM1 ZNF93 MCMBP SEC14L1P1

Transcription factor: ZNF765 (zinc finger protein 765)
